Gene list: urticaria
Species: Homo sapiens
Database: Harmonizome dataset GeneRIF Biological Term Annotations
Description: Urticaria is a kind of skin rash notable for pale red, raised, itchy bumps that might also cause a burning or stinging sensation. It is often but not necessarily caused by an allergic reaction. (Experimental Factor Ontology, EFO_0005531)
Set type: biological term
Association: gene-biological term associations from literature-supported statements describing functions of genes
Measurement: association by literature curation

Genes (72):
ACE ACHE ADORA3 ADRB2 ALOX15 ALOX5 ALOX5AP BDNF C5 CAT CCL2 CCR2 CCR5 CD209 CD63 CHRM3 CRHR1 CRP CXCL8 CYSLTR1 F3 FCER1A FLG FPR2 GPX1
HCP5 HDC HLA-A HLA-B HLA-DQB1 HLA-DRB1 HNMT ICAM1 IGHE IL10 IL13 IL18 IL1B IL1RN IL2RA IL31 IL33 IL4R INPPL1 KIT KITLG MMP9 MS4A2 NGF NLRP3
PDCD1 PF4 PPBP PRL PTGDR PTGDR2 PTGER4 PTPN22 SOD1 SOD2 SYK TAC1 TBXA2R TG TGFB1 TLR2 TNF TPO TPSAB1 TSLP VCAM1 VEGFA
